RETINAL DYSTROPHY WITH INNER RETINAL DYSFUNCTION AND GANGLION CELL ABNORMALITIES
Rattus norvegicus, Rat Genome Database disease ontology annotations

Identifier: DOID:9004745
Synonyms: RDGCA; Retinal dystrophy with inner nuclear layer and ganglion cell anomalies
Parent terms: is a fundus dystrophy
Evidence codes: IEP expression pattern; ISO sequence orthology

Genes annotated directly (17):
- Phlda1 (pleckstrin homology-like domain, family A, member 1): IEP PMID:29713904
- Tbx5 (T-box transcription factor 5): IEP PMID:29713904
- Lck (LCK proto-oncogene, Src family tyrosine kinase): IEP PMID:29713904
- Acvr1c (activin A receptor type 1C): IEP PMID:29713904
- Cdkn1a (cyclin-dependent kinase inhibitor 1A): IEP PMID:29713904
- Kcnh8 (potassium voltage-gated channel subfamily H member 8): IEP PMID:29713904
- Bard1 (BRCA1 associated RING domain 1): IEP PMID:29713904
- Ptprc (protein tyrosine phosphatase, receptor type, C): IEP PMID:29713904
- Fcgr1a (Fc gamma receptor 1A): IEP PMID:29713904
- Card9 (caspase recruitment domain family, member 9): IEP PMID:29713904
- Vdr (vitamin D receptor): IEP PMID:29713904
- Sh3rf1 (SH3 domain containing ring finger 1): IEP PMID:29713904
- Asns (asparagine synthetase (glutamine-hydrolyzing)): IEP PMID:29713904
- Itm2b (integral membrane protein 2B): ISO from OMIM
- Crh (corticotropin releasing hormone): IEP PMID:29713904
- Inhba (inhibin subunit beta A): IEP PMID:29713904
- Pf4 (platelet factor 4): IEP PMID:29713904
